Transcription factor: ZNF544 (zinc finger protein 544)
Species: Homo sapiens
Database: ChEA3 tissue library, liver
Content: genes co-expressed with the factor in samples of this tissue

Co-expressed genes (300):
ZNF283, ZNF549, CENPL, RNF2, TMEM191C, NVL, ZNF43, SRGAP3, DIS3L2, ZNF766, ATCAY, ANKRD36C, RNF32, ZNF724, ZNF891, SLCO5A1, ZNF793, CTD-2521M24.4, MCPH1, FAM86DP, HLA-L, MRLN, ZNF829, EFCAB11, TSPAN10,
RP11-586D19.1, RP11-646I6.3, HAUS2, ZNF681, ZNF431, ZNF382, ZFAT, CHST6, ZNF81, CREB1, ZC3H10, MDS2, TAF1A, ZNF430, DFFA, METTL6, ZNF551, ZNF583, TCTN2, RAB38, ZNF765, ZNF845, NANOG, SGO1, CFAP92,
ZNF714, ZNF8, XKR5, BCAS4, CASP8AP2, ZNF383, IQANK1, CWF19L1, KNOP1, PHIP, VTI1A, AC156455.2, GINS4, ZNF101, ZNF785, SVOP, FAM27B, WDR17, CSPG4P12, PCBP3, MTBP, TNFRSF10A, PUS7L, SLC25A51, SENP8,
ALG1L2, GBP6, ZNF154, CROCCP3, AC025335.1, USP49, ESCO2, ADAMTS7P4, ZNF969P, ZNF605, RBBP4P1, RP11-24H1.1, ALMS1, ZNF543, PLA2G4E, UBE2Q2P2, TMEM67, SLC71A3P, ZNF512, SHQ1, RP11-849H4.2, CARD14, KRT18P31, CHRNA5, PIGBOS1,
HNRNPCP6, MARK1, GUSBP2, ZNF273, NUP37, NOL12, RBM12B, CHTOP, RAET1E, PRR19, ZNF620, CRLF3, ERCC8, RP11-252A24.2, EPB41L4A, PRSS40A, RPL7L1, ZNF525, CYP27C1, SPDYE1, TLCD3B, CSNK1G1, NTAQ1, RPL35AP31, LRRC74B,
ZBTB35, PURG, ZNF490, RPS6KA5, CR2, FHL3, ZNF813, TAF1L, ZNF850, KBTBD12, FTLP10, TTC39A, CCNL2P1, RAB40AL, TMEM231, KRT18P57, FAM74A4, BP-2189O9.2, ZNF701, ZNF19, RP11-58E21.1, EFCAB6, TRIM7, HNRNPA1L2, HGS,
FRG1HP, CTD-2116N17.1, EXO5, BNIP3P37, CYP27B1, BMS1, HMGN2P46, AP000304.12, TTF2, SPDYE2B, ANKRD36, FAM227A, RP11-153M7.3, ZNF85, IQCC, CDH8, AGGF1P1, LRRC37BP1, IZUMO1, RHNO1, ZNF480, EDRF1, EEF2KMT, TET1, RP11-144G6.13,
RPL7P13, DHX57, ZNF28, BUB1B, RPS2P24, GPR37L1, PRRT3, ZNF260, FAM184B, RP11-111F5.2, SHISAL2A, AGGF1P2, MRPS31P4, TUBA1B, EML6, TAOK1, AC013262.1, RP3-449O17.1, NUDT14, UBE2Q2P1, ZNF347, CEP89, KIF14, ZNF345, AC011043.2,
AC011841.1, PPIAP33, ANKRD20A5P, LINC02210, BRI3BP, ZNF426, CCNF, IFT38, TSEN15P2, ZNF738, CTD-2026D20.3, MTND2P6, RP11-170N16.2, DISP2, RP11-1134I14.6, HMGB1P39, SGO2, RP11-122G18.7, TAS2R40, RP11-52B19.10, WDR75, OR7E12P, ZNF519, RBM4B, KIF27,
NMNAT1, HNRNPA1P15, ZSCAN32, CMB9-22P13.1, ZNF669, TAF1, MAPKAPK5, ZNF570, IGHEP2, CTD-2182N23.1, RPL13AP6, BTF3P15, ZNF92, ABRAXAS1, CIB3, CTD-2583A14.9, ADAM3A, CCDC171, GPM6A, DBF4, HMBOX1, SUGT1P2, TMEM209, DMC1, SPIN4,
AL645728.1, ZNF557, RBBP4, RP13-726E6.2, TMTC3, ZNF529, MMS22L, RP11-318A15.7, ASB10, VPS53, CHST12, CHFR, MRPS31P5, UVRAG, ZNF772, USP3, HMGB1P3, FAM216A, CCDC180, ANKRD18A, TRAV38-2DV8, FAM153CP, RNF222, TRMT10B, LSM8,
NUTM2B, LMNTD1, DNAAF1, CCDC157, FER1L5, RP11-1223D19.1, TPM3P9, RBM8A, IQCF1, RAD9B, XRCC2, DNAJC9, ZNF137P, MATR3, ADIPOQ, CTTNBP2NL, CENPP, RP11-90H3.1, TRAF5, ACTRT1, ATAD5, CA5B, CLCN1, GIGYF2, RASGRP3
